Organism: Escherichia coli K-12 MG1655
Source: iModulonDB, dataset precise815
Method: independent component analysis of an RNA expression compendium
Expression variance explained: 0.96%

Member genes:
- iaaA (b0828): isoaspartyl dipeptidase proenzyme [Amino acid transport and metabolism]
- gsiA (b0829): glutathione ABC transporter ATP binding subunit GsiA [Inorganic ion transport and metabolism]
- gsiB (b0830): glutathione ABC transporter periplasmic binding protein [Amino acid transport and metabolism]
- yciW (b1287): putative oxidoreductase [Function unknown]
- tcyP (b1729): cystine/sulfocysteine:cation symporter [Intracellular trafficking, secretion, and vesicular transport]
- tcyN (b1917): cystine ABC transporter ATP binding subunit [Inorganic ion transport and metabolism]
- tcyL (b1918): cystine ABC transporter membrane subunit [Inorganic ion transport and metabolism]
- dcyD (b1919): D-cysteine desulfhydrase [Amino acid transport and metabolism]
- tcyJ (b1920): cystine ABC transporter periplasmic binding protein [Amino acid transport and metabolism]
- cbl (b1987): DNA-binding transcriptional activator Cbl [Transcription]
- yeeD (b2012): putative sulfurtransferase YeeD [Post-translational modification, protein turnover,and chaperones]
- yeeE (b2013): inner membrane protein YeeE [Function unknown]
- yeiE (b2157): putative LysR-type transcriptional regulator YeiE [Transcription]
- cysK (b2414): O-acetylserine sulfhydrylase A [Amino acid transport and metabolism]
- cysM (b2421): cysteine synthase B [Amino acid transport and metabolism]
- cysA (b2422): sulfate/thiosulfate ABC transporter ATP binding subunit [Inorganic ion transport and metabolism]
- cysW (b2423): sulfate/thiosulfate ABC transporter inner membrane subunit CysW [Inorganic ion transport and metabolism]
- cysU (b2424): sulfate/thiosulfate ABC transporter inner membrane subunit CysU [Inorganic ion transport and metabolism]
- cysP (b2425): thiosulfate/sulfate ABC transporter periplasmic binding protein CysP [Inorganic ion transport and metabolism]
- ygbE (b2749): conserved inner membrane protein YgbE [Function unknown]
- cysC (b2750): adenylyl-sulfate kinase [Nucleotide transport and metabolism]
- cysN (b2751): sulfate adenylyltransferase subunit 1 [Coenzyme transport and metabolism]
- cysD (b2752): sulfate adenylyltransferase subunit 2 [Coenzyme transport and metabolism]
- cysH (b2762): phosphoadenosine phosphosulfate reductase [Amino acid transport and metabolism]
- cysI (b2763): sulfite reductase, hemoprotein subunit [Coenzyme transport and metabolism]
- cysJ (b2764): sulfite reductase, flavoprotein subunit [Amino acid transport and metabolism]
- nlpA (b3661): lipoprotein-28 [Cell wall/membrane/envelope biogenesis]
- sbp (b3917): sulfate/thiosulfate ABC transporter periplasmic binding protein Sbp [Inorganic ion transport and metabolism]
- ytiC (b4720): protein YtiC
- ytiD (b4721): protein YtiD
- iraD (b4326): anti-adaptor protein IraD, inhibitor of sigma(S) proteolysis [Function unknown]

iModulon: CysB-1 iModulon
Regulator: CysB
Category: Amino Acid Metabolism
Overlap with the known regulon: precision 23%, recall 41%
